Organism: Homo sapiens
Source: Harmonizome dataset HMDB Metabolites of Enzymes
Set type: metabolite
Association: protein-metabolite associations by manual literature curation
Measurement: association by literature curation

Genes (34):
APOA1, APOA4, APOA5, APOB, APOC3, APOE, CD36, CEL, CES1, CETP, CPT1A, CPT1B, CPT2, DGAT1, DGAT2, LIPA, LIPC, LIPE, LIPF, LIPG, LPL, MGLL, MOGAT1, MOGAT2, MOGAT3,
MTTP, P4HB, PLB1, PNLIP, PNLIPRP1, PNLIPRP2, PNPLA3, PNPLA4, SLC27A1

Gene set: TG(18:3(9Z,12Z,15Z)/22:0/20:5(5Z,8Z,11Z,14Z,17Z))
Link: http://www.hmdb.ca/metabolites/HMDB55186
